# Fanconi anemia complementation group B

Organism: Rattus norvegicus
Source: Alliance of Genome Resources disease annotations
Evidence codes: IEA electronic annotation

A Fanconi anemia that has material basis in mutation in the FANCB gene on chromosome Xp22.

Associated genes (1):
- Fancb (FA complementation group B): implicated via orthology, IEA based on FANCB (Hsa)

Identifier: DOID:0111098
Synonyms: FA2; FACB; FANCB; Fanconi pancytopenia type 2
Parent terms: is a X-linked recessive disease; is a Fanconi anemia
